Compounds and their targets, Probes & Drugs
Organism: Homo sapiens

PD092506: OPRM1 (biochemical pActivity 8.7); OPRD1 (biochemical pActivity 8.49); OPRK1 (biochemical pActivity 6.62)
PD092502: OPRM1 (biochemical pActivity 8.72); OPRK1 (biochemical pActivity 6.8); OPRD1 (biochemical pActivity 8.08)
PD092500: OPRM1 (biochemical pActivity 8.77); OPRK1 (biochemical pActivity 6.6); OPRD1 (biochemical pActivity 7.82)
DIHYDROMORPHINE: OPRM1 (biochemical pActivity 8.77); OPRK1 (biochemical pActivity 7.08); OPRD1 (biochemical pActivity 6.69)
PD090090: OPRM1 (biochemical pActivity 8.78)
PD090884: OPRM1 (biochemical pActivity 8.8)
ENDOMORPHIN 2: OPRM1 (biochemical pActivity 8.8); OPRK1 (biochemical pActivity 6.91); OPRD1 (biochemical pActivity 5.4)
TAPS: OPRM1 (biochemical pActivity 8.8); OPRK1 (biochemical pActivity 8.08); OPRD1 (biochemical pActivity 6.0)
Antanal 2: OPRM1 (biochemical pActivity 8.82); OPRD1 (biochemical pActivity 8.11)
MCL-147: OPRM1 (biochemical pActivity 8.82; cellular pActivity 7.98); OPRD1 (biochemical pActivity 7.54; cellular pActivity 7.54); OPRK1 (biochemical pActivity 10.31; cellular pActivity 9.46)
H-Dmt-Aba-Gly-NH-Ph: OPRM1 (biochemical pActivity 8.83); OPRD1 (biochemical pActivity 7.57)
BIPHALIN: OPRM1 (biochemical pActivity 8.85); OPRD1 (biochemical pActivity 8.78)
PD185669: OPRM1 (biochemical pActivity 8.86); OPRD1 (biochemical pActivity 5.45)
PD051992: OPRM1 (biochemical pActivity 8.89); SIGMAR1 (biochemical pActivity 8.64); OPRK1 (biochemical pActivity 8.22)
Cyclazocine: OPRM1 (biochemical pActivity 8.89; cellular pActivity 8.4); OPRK1 (biochemical pActivity 8.92; cellular pActivity 9.52); OPRD1 (biochemical pActivity 9.24; cellular pActivity 8.7)
MCL-149: OPRM1 (biochemical pActivity 8.89; cellular pActivity 8.89); OPRD1 (biochemical pActivity 6.82; cellular pActivity 6.82); OPRK1 (biochemical pActivity 9.74; cellular pActivity 9.74)
Dmt-Pro-3,5Dmp-Phe-NH2: OPRM1 (biochemical pActivity 8.9); OPRD1 (biochemical pActivity 7.36); OPRK1 (biochemical pActivity 6.08)
Tyr-(R)-spiro-Aba-Gly-Phe-NH2: OPRM1 (biochemical pActivity 8.91)
PD185668: OPRM1 (biochemical pActivity 8.92); OPRD1 (biochemical pActivity 5.9)
YRFB: OPRM1 (biochemical pActivity 8.93)
PD179760: OPRM1 (biochemical pActivity 8.94); OPRK1 (cellular pActivity 8.99)
Tyr-Pro-Imp-Phe-NH2: OPRM1 (biochemical pActivity 8.96); OPRD1 (biochemical pActivity 6.26)
HETEROCODEINE: OPRM1 (biochemical pActivity 8.96); OPRK1 (biochemical pActivity 7.64); OPRD1 (biochemical pActivity 7.18)
Tyr-Pro-Tmp-Phe-NH: OPRM1 (biochemical pActivity 9.04); OPRD1 (biochemical pActivity 5.87)
Alvimopan-d5: OPRM1 (biochemical pActivity 9.05)
SN-11: OPRM1 (biochemical pActivity 9.11); OPRK1 (biochemical pActivity 9.44); OPRD1 (biochemical pActivity 9.72; cellular pActivity 10.74)
CYCLORPHAN: OPRM1 (biochemical pActivity 9.15); SIGMAR1 (biochemical pActivity 6.6)
CYCLORPHAN: OPRM1 (biochemical pActivity 9.15; cellular pActivity 9.1); OPRD1 (biochemical pActivity 8.72; cellular pActivity 8.72); OPRK1 (biochemical pActivity 10.47; cellular pActivity 9.72)
PD225546: OPRM1 (biochemical pActivity 9.16); OPRK1 (biochemical pActivity 7.92); OPRD1 (biochemical pActivity 7.36)
DPI-3290: OPRM1 (biochemical pActivity 9.17); OPRD1 (biochemical pActivity 8.47); OPRK1 (biochemical pActivity 9.34)
Endomorphin 1: OPRM1 (biochemical pActivity 9.17); OPRK1 (biochemical pActivity 6.99)
Benzyl derivative of M6G: OPRM1 (biochemical pActivity 9.3)
p-Fluorofentanyl: OPRM1 (biochemical pActivity 9.32); SIGMAR1 (biochemical pActivity 6.3)
LY-246736 DIHYDRATE: OPRM1 (biochemical pActivity 9.33); OPRD1 (biochemical pActivity 7.92); OPRK1 (biochemical pActivity 7.0)
buprenorphine: OPRM1 (biochemical pActivity 9.39)
PD092516: OPRM1 (biochemical pActivity 9.39); OPRD1 (biochemical pActivity 6.29); OPRK1 (biochemical pActivity 6.7)
XORPHANOL: OPRM1 (biochemical pActivity 9.6)
PD091915: OPRM1 (biochemical pActivity 9.66); OPRD1 (biochemical pActivity 7.96); OPRK1 (biochemical pActivity 9.08)
PD091917: OPRM1 (biochemical pActivity 9.68); OPRK1 (biochemical pActivity 9.14); OPRD1 (biochemical pActivity 7.57)
Dmt-Pro-Tmp-Phe-NH2: OPRM1 (biochemical pActivity 9.71); OPRK1 (biochemical pActivity 6.76); OPRD1 (biochemical pActivity 8.9)
